mmu-miR-9-5p
Mus musculus, DIANA-TarBase v9

Targets supported by HITS-CLIP (173):
Ybx3, Marchf6, Tceanc2, Id4, Traf3, Plpp6, Atrx, Utp15, Cnnm2, Mapre1, Yeats2, Btbd8, Ide, Supt6, Exosc9, Tmem135, Ugt8a, Clip1, Cit, Serinc5, Usp42, Shank1, Slf2, Heatr6, Celf2,
Dnajc10, Syne1, Supt16, Ppp1cb, Pkp4, Slc39a14, Arfgef3, Ptprk, Kcnn2, Sptlc2, Foxp4, Myo9a, Nacad, Usp54, Plcd4, Sgsm1, Lsamp, App, Dnajc14, Gpr158, Mdga2, Cntn3, Setd2, Ets2, Clptm1,
Atp1b1, Abca1, Fbxw11, Eif5, Nucleolin, Nf1, Pcdh7, Wtap, Agfg1, Ntrk2, Ttbk2, Tmem170b, Fbxo41, Slc2a8, Lzts3, Phrf1, Rnf6, Synrg, Btbd3, Ralgds, Kif13a, Abl2, Rbm5, Ankib1, H1f4,
Nptx1, Lifr, Cplane1, Baz2a, Ttc3, Rfx7, Ptprb, Kcnc1, Cask, Bmp2k, Colec12, Hspa9, Sh3d19, Ecpas, Hivep1, Wapl, Nfx1, Fkbp7, Slf1, Mtus1, Bicd1, Eif1a, Brwd1, Herc1, Rnf111,
Tenm4, Fut8, Unc80, Rundc3b, Hectd4, Jph1, Pds5a, Socs5, Edrf1, Atl2, Crebrf, Tmem65, Impa1, Itm2b, Mtcl2, Abhd13, Rpn2, Asb8, Ccser2, Negr1, Nedd4, Map2, Dyrk1b, Mark3, Dync1h1,
Zfp959, Hs3st5, Prdm8, Abhd3, Vps13a, Zbtb34, Tnrc6a, Mical2, Zfp266, Snx25, Plscr3, Ctsl, Foxo3, Herpud2, Ppm1a, Idh3g, Hipk1, Ankrd11, Dzip1, Mfsd6, Chd3, Sparcl1, Pcm1, Usp24, Aldh6a1,
Hic1, Grin2a, Maml2, Fyn, Chsy1, Pcdh10, Med10, Grin2b, Trps1, Otud4, Slc39a9, Idh1, Itsn2, Bace1, Rev3l, Mef2c, Dop1a, Zfp282, Zfp273, Rasd2, Maged1, Frem2, Fyttd1

Targets supported by HITS-CLIP, qCLASH (4):
Pou2f1, Slmap, Sos2, Wnk1

Targets supported by qCLASH (23):
- Dock8 (dedicator of cytokinesis 8)
- Tomm34 (translocase of outer mitochondrial membrane 34)
- Vps35 (VPS35 retromer complex component)
- Chfr (checkpoint with forkhead and ring finger domains)
- Uggt1 (UDP-glucose glycoprotein glucosyltransferase 1)
- Trpm7 (transient receptor potential cation channel, subfamily M, member 7)
- Rictor (RPTOR independent companion of MTOR, complex 2)
- Cdc37 (cell division cycle 37)
- Ythdf3 (YTH N6-methyladenosine RNA binding protein 3)
- Lztfl1 (leucine zipper transcription factor-like 1)
- Acin1 (apoptotic chromatin condensation inducer 1)
- Ube2o (ubiquitin-conjugating enzyme E2O)
- Ensa (endosulfine alpha)
- Rrm1 (ribonucleotide reductase M1)
- Lamp2 (lysosomal-associated membrane protein 2)
- Mcm6 (minichromosome maintenance complex component 6)
- Clic4 (chloride intracellular channel 4)
- Fundc2 (FUN14 domain containing 2)
- 5730507C01Rik (RIKEN cDNA 5730507C01 gene)
- Limk2 (LIM domain kinase 2)
- Nop56 (NOP56 ribonucleoprotein)
- Rps16 (ribosomal protein S16)
- Kdm5b (lysine demethylase 5B)
